# positive regulation of antifungal innate immune response

Organism: Rattus norvegicus
Source: Gene Ontology annotations
Aspect: biological process
Evidence codes: IEA electronic annotation; ISO sequence orthology; ISS sequence or structural similarity

Any process that activates or increases the frequency, rate or extent of an antifungal innate immune response.

Genes annotated directly (3):
- Pla2g5 (phospholipase A2, group V): involved in, ISS; ISO
- Spi1 (Spi-1 proto-oncogene): involved in, IEA; ISO
- Trim62 (tripartite motif-containing 62): involved in, IEA; ISO

Identifier: GO:1905036
Synonyms: up regulation of antifungal innate immune response; up-regulation of antifungal innate immune response; upregulation of antifungal innate immune response
Parent terms: is a positive regulation of innate immune response; is a regulation of antifungal innate immune response
Regulates: positively regulates antifungal innate immune response
